ZNF157 (zinc finger protein 157)
Homo sapiens, ChEA3, ARCHS4 co-expression library

Content: the 300 genes whose expression follows the factor's most closely across public RNA-seq samples

Co-expressed genes (300):
TCF23, ZNF556, FAM221A, NPFFR1, PRSS27, ZNF793, CA5A, ZBTB8B, TMEM266, IZUMO2, PKD1L2, TSLIG3C, ZNF713, TLCD2, MORN3, TRIM73, PRR19, HCAR1, ACBD7, IGHD1-1, IGHD1-14, IGHD1-20, IGHD1-26, IGHD1-7, IGHD1OR15-1A,
IGHD1OR15-1B, IGHD2-21, IGHD4-11, IGHD4-17, IGHD4-23, IGHD4-4, IGHD4OR15-4A, IGHD4OR15-4B, IGHD5-12, IGHD5-18, IGHD5-24, IGHD5-5, IGHD5OR15-5A, IGHD5OR15-5B, IGHD6-13, IGHD6-19, IGHD6-25, IGHD6-6, IGHD7-27, IGHVIII-22-2, TRBD1, TRDD1, TRDD2, TRDD3, NMTRS-TGA3-1,
TRIM60P10Y, ELOCP4, NUGGC, AP4S1, IGHD3OR15-3A, IGHD3OR15-3B, KIR3DX1, GEMIN6, TSPY21P, KRTAP5-14P, MOGAT3, ELOCP13, MTND3P3, YWHAEP2, CATSPERG, ZNF774, GTF2IRD2, TSPY16P, IGHD2OR15-2A, IGHD2OR15-2B, ATP1A4, ZNF506, NMNAT1, OR7D2, ADGRD2,
ZNF716, PPP5D1P, ELOCP9, STMND1, CDY8P, ZNF665, ZNF674, SLC52A1, ZBTB8A, RBM22P2, AMD1P4, ELOCP33, MTND3P20, KCTD19, ZNF554, TMEM105, EFCAB11, SPIRE2, PCDHGA6, ZNF320, HERC2P8, MRPS17P1, MCF2L2, SLC25A16, SLC35E3,
IGKV2D-36, HERC2P5, C5AR2, F2RL3, ZNF383, LRRC36, PSPN, ZNF70, PLEKHD1, ELOCP10, ELOCP34, LINC02210, TERB1, ZNF785, PCDHA9, OLA1P3, PTGES3L, PDE4C, CCNB3P1, ZNF891, SLC26A8, CYP27C1, CATIP, BCAS4, MTFMT,
TOGARAM2, PDCD6IPP2, CRIPTOP1, WNT9B, USP9YP24, LRRC57, EXD3, RHBG, TRIM72, KIF6, CABP4, SH2D3A, FOXL2NB, MTND4P30, ZIM3, PLA2G4C, XPNPEP3, RPS6P20, CEACAM22P, DAND5, BRK1P2, ZNF850, U2AF2, ASB18, CNR2,
STOML1, PSMD9, INGX, ZNF726, PCDHB1, P2RX5-TAX1BP3, ZNF382, RASGRP3, RPS6KA5, ZDHHC24, RDH13, CFAP221, RILPL1, OLA1P2, ZBTB3, PDZD7, IGHVII-67-1, FAM74A4, ATXN7L3, FRMPD1, CCDC122, ZNF843, FAM227A, FUT1, PCDHA4,
FAM153CP, ASPA, RNFT2, HINFP, BCL2L15, USHBP1, PKD2L2, TSGA13, EFCAB12, IDO2, TCEANC2, BLTP2, ZNF99, ACTG1P9, GYG2P1, FBXW10, BNIP3P37, MPV17L, KRTAP9-6, STPG1, ZNF8, TMEM192, SPATA6L, LRRC74B, ZNF431,
ANKS4B, CA6, SLC9A4, DAPK2, HOGA1, KRT42P, ZNF273, GALR1, BNIP3P28, COX6B2, KCNG4, UPF1, SLC36A2, LYPD5, GSTT4, ZNF321P, TMEM213, PDE11A, XKR9, MKRN9P, PAPLN, POLN, CHST5, UBE2V1P7, ABHD1,
ZNF385C, CFAP74, TSPAN10, FAAP24, SPACA6, GANAB, HRH4, CNKSR3, SUZ12P1, ISY1-RAB43, RAD23B, NCMAP, ELOCP17, PGBD4, HDGF, SMIM31, ZNF396, ZNF829, NOP9, NIM1K, ZNF490, MPLKIP, ZNF527, OPHN1, SZRD1,
NICN1, GTF2IP7, RBMY2UP, LRRD1, IHO1, DISP2, SNX29P2, OPRD1, UQCRHL, PCDHGA8, OPA3, CCDC27, EIF4G1, NFE2L1, APH1A, CCDC30, LRRC59, DMC1, HYKK, FAM120A, FER1L5, CASP16P, ARF3, WDR1, FBXO48,
LCTL, HSCB, CHRNA7, SLC5A10, CHRNB4, IFT22, CICP20, HDLBP, KCNJ5, SLC14A2, SIGLEC31P, CLN3, NACC1, UNGP1, PAAF1, FUT2, ZNF402P, GPR82, GABPB2, RSPH10B2, ZNF969P, NOS1, CFAP92, UBXN2A, MAS1
